dimethyl sulfoxide metabolic process
Escherichia coli K-12, Gene Ontology annotations

The chemical reactions and pathways involving dimethyl sulfoxide, DMSO (C2H6OS), an alkyl sulfoxide that is practically odorless in its purified form. As a highly polar organic liquid, it is a powerful solvent. Its biological activities include the ability to penetrate plant and animal tissues and to preserve living cells during freezing.

Identifier: GO:0018907
Synonyms: dimethyl sulfoxide metabolism; dimethyl sulphoxide metabolic process; dimethyl sulphoxide metabolism; DMSO metabolic process; DMSO metabolism
Parent terms: is a sulfur compound metabolic process
Aspect: biological process
Evidence codes: IBA biological aspect of ancestor; IDA direct assay

Genes annotated directly (4):
- ynfG (putative oxidoreductase YnfG): involved in, IBA
- dmsA (dimethyl sulfoxide reductase subunit A): involved in, IDA PMID:1917829
- dmsC (dimethyl sulfoxide reductase subunit C): involved in, IDA PMID:1917829
- dmsB (dimethyl sulfoxide reductase subunit B): involved in, IDA PMID:1917829; IBA

Complexes and other annotated entities (1):
- DmaABC DMSO reductase complex: involved in, IDA PMID:1917829
